MP_ABNORMAL_SUPEROXIDE_DISMUTASE_LEVEL
Mus musculus, MSigDB 2026.2.Mm, Mammalian Phenotype Ontology

any anomaly in the amount of the oxidoreductase that catalyzes the reaction between superoxides and hydrogen to yield molecular oxygen and hydrogen peroxide

Exact source: MP:0012658

Members (5):
Aifm1, Fam3a, Bmi1, Selenov, Slc38a2
